Organism: Xenopus tropicalis
Source: Gene Ontology annotations
Aspect: biological process
Evidence codes: IBA biological aspect of ancestor

Genes annotated directly (1):
- gata3 (GATA binding protein 3): involved in, IBA

Further genes annotated to more specific terms (9):
- add1 (adducin 1)
- apold1 (apolipoprotein L domain containing 1)
- errfi1 (ERBB receptor feedback inhibitor 1)
- extl3 (exostosin like glycosyltransferase 3)
- maff (v-maf avian musculoaponeurotic fibrosarcoma oncogene homolog F)
- ovol2 (ovo like zinc finger 2)
- ovol3 (ovo-like zinc finger 3)
- pou5f3.2 (POU class 5 homeobox 3, gene 2)
- tnk2 (tyrosine kinase, non-receptor, 2)

GO term: regulation of epithelial cell differentiation
Any process that modulates the frequency, rate or extent of epithelial cell differentiation.
Identifier: GO:0030856
Parent terms: is a regulation of cell differentiation; is a regulation of multicellular organismal development
Regulates: regulates epithelial cell differentiation
Child terms with annotated genes: negative regulation of epithelial cell differentiation (2); regulation of endothelial cell differentiation (2); regulation of epidermal cell differentiation (7)
